Organism: Rattus norvegicus
Source: Gene Ontology annotations
Aspect: molecular function
Evidence codes: ISO sequence orthology

Genes annotated directly (2):
- Abcb1a (ATP binding cassette subfamily B member 1A): enables, ISO
- Abca2 (ATP binding cassette subfamily A member 2): enables, ISO

Shown not to apply (1):
- Abcb4 (ATP binding cassette subfamily B member 4): enables, ISO

GO term: ceramide floppase activity
Catalysis of the movement of ceramide from the cytosolic to the exoplasmic leaflet of a membrane, using energy from the hydrolysis of ATP.
Identifier: GO:0099038
Synonyms: ceramide floppase activity (cytosolic to exoplasmic leaflet)
Parent terms: is a sphingolipid floppase activity
